Organism: Arabidopsis thaliana
Source: Gene Ontology annotations
Aspect: biological process
Evidence codes: IBA biological aspect of ancestor; IEA electronic annotation

Genes annotated directly (2):
- AT1G06790 (RNA polymerase Rpb7 N-terminal domain-containing protein): involved in, IBA
- AT1G19485 (Transducin/WD40 repeat-like superfamily protein): involved in, IBA

Genes annotated directly: involved in, IEA; IBA (5):
- AT3G28956 (RNA polymerase II, Rpb4, core protein)
- AT3G49410 (Transcription factor IIIC, subunit 5)
- AT5G24450 (Transcription factor IIIC, subunit 5)
- AT1G59470 (B-block-binding subunit of TFIIIC protein)
- AT1G17450 (B-block binding subunit of TFIIIC)

Genes annotated directly: involved in, IEA (6):
AT1G58766, AT1G59077, AT1G59453, AT1G59460, AT3G49400, AT5G62950

Further genes annotated to more specific terms (1):
- AT4G39160 (Homeodomain-like superfamily protein)

GO term: transcription initiation at RNA polymerase III promoter
A transcription initiation process that takes place at a RNA polymerase III gene promoter. Transfer RNAs (tRNA) genes, as well as some other non-coding RNAs, are transcribed by RNA polymerase III.
Identifier: GO:0006384
Synonyms: transcription initiation from Pol III promoter; transcription initiation from RNA polymerase III promoter
Parent terms: is a DNA-templated transcription initiation; part of transcription by RNA polymerase III
Child terms with annotated genes: RNA polymerase III preinitiation complex assembly (1)
